GO term: alpha-1,4-glucosidase activity
Species: Caenorhabditis elegans
Database: Gene Ontology annotations
Description: Catalysis of the hydrolysis of terminal, non-reducing alpha-(1->4)-linked alpha-D-glucose residues with release of alpha-D-glucose.
Identifier: GO:0004558
Parent terms: is a alpha-glucosidase activity
Aspect: molecular function
Evidence codes: IBA biological aspect of ancestor; IEA electronic annotation; IMP mutant phenotype

Genes annotated directly (4):
- atgp-1 (Aamy domain-containing protein;alpha-glucosidase): enables, IEA
- aagr-3 (Glucosidase II subunit alpha): enables, IMP PMID:20349118
- aagr-2 (P-type domain-containing protein): enables, IMP PMID:20349118; IEA; IBA
- aagr-1 (P-type domain-containing protein): enables, IMP PMID:20349118; IBA
